# GOBP_SUCCINATE_TRANSMEMBRANE_TRANSPORT

Organism: Mus musculus
Source: MSigDB 2026.2.Mm, GO biological process

succinate transmembrane transport

Members (6):
- Slc16a1 (solute carrier family 16 (monocarboxylic acid transporters), member 1)
- Slc25a10 (solute carrier family 25 (mitochondrial carrier, dicarboxylate transporter), member 10)
- Slc13a2 (solute carrier family 13 (sodium-dependent dicarboxylate transporter), member 2)
- Slc13a5 (solute carrier family 13 (sodium-dependent citrate transporter), member 5)
- Slc25a1 (solute carrier family 25 (mitochondrial carrier, citrate transporter), member 1)
- Slc13a3 (solute carrier family 13 (sodium-dependent dicarboxylate transporter), member 3)

Exact source: GO:0071422
